Organism: Mus musculus
Source: Enrichr library MGI Mammalian Phenotype 2017
Set type: genes associated with a phenotype

Genes (90):
Kcnn2, Cacnb4, Adh7, App, Cp, Mgat2, Ucp2, Dnajc11, Gnao1, Sp4, Psap, Tlr4, Tor1a, Scn8a, Qki, Apoe, Cacna2d2, Pax1, Foxb1, Nxph3, Sco2, Cav1, Per2, Adgrg1, Syt2,
Scyl1, REN, Dnajc5, Hcrt, Ryr1, Gabra1, Cdk4, Ppargc1a, Ireb2, Espn, Cdh23, Tk1, Bmal1, Ctsf, Ahi1, Vangl2, Naglu, Gria1, Limk1, Mecp2, Nherf1, Tlr2, Abcd2, Ikbkg, Rnd3,
Eml1, Il2rb, Ccr5, Ercc6, Epha4, Col1a1, Cplx2, Drd2, B4galt2, Pitx3, Lgi4, Oprk1, Ank2, Npc2, Gpr37, Itpr1, Kctd12, Smad3, Vim, Snap25, Cacna1a, Cdk5, Reep1, Kcna1, Slc17a5,
Chn1, Grm8, Zmpste24, Cln8, Lrrk2, Atp7b, Slc12a6, Kcnj6, Dync1i2, Pikfyve, Sez6, Gbx1, C12ORF10, Pip5k1c, Chrm4

Gene list: MP:0001392 abnormal locomotor behavior
